Organism: Homo sapiens
Source: Harmonizome dataset HMDB Metabolites of Enzymes
Set type: metabolite
Association: protein-metabolite associations by manual literature curation
Measurement: association by literature curation

Genes (34):
APOA1, APOA4, APOA5, APOB, APOC3, APOE, CD36, CEL, CES1, CETP, CPT1A, CPT1B, CPT2, DGAT1, DGAT2, LIPA, LIPC, LIPE, LIPF, LIPG, LPL, MGLL, MOGAT1, MOGAT2, MOGAT3,
MTTP, P4HB, PLB1, PNLIP, PNLIPRP1, PNLIPRP2, PNPLA3, PNPLA4, SLC27A1

Set: TG(20:4(5Z,8Z,11Z,14Z)/18:1(11Z)/18:4(6Z,9Z,12Z,15Z))
Link: http://www.hmdb.ca/metabolites/HMDB54116
